Organism: Homo sapiens
Source: Harmonizome dataset GO Biological Process Annotations 2015
Set type: biological process

Genes (13):
- SNAP25 (synaptosome associated protein 25)
- SNCA (synuclein alpha)
- SLC6A4 (solute carrier family 6 member 4)
- PARK7 (Parkinsonism associated deglycase)
- PRKN (parkin RBR E3 ubiquitin protein ligase)
- KCNJ10 (potassium inwardly rectifying channel subfamily J member 10)
- GLUL (glutamate-ammonia ligase)
- CLN8 (CLN8 transmembrane ER and ERGIC protein)
- ATP1A2 (ATPase Na+/K+ transporting subunit alpha 2)
- SLC22A3 (solute carrier family 22 member 3)
- SLC1A3 (solute carrier family 1 member 3)
- SLC38A1 (solute carrier family 38 member 1)
- SLC17A6 (solute carrier family 17 member 6)

Set: neurotransmitter uptake
The directed movement of neurotransmitters into neurons or glial cells. This process leads to inactivation and recycling of neurotransmitters. It does not occur during cholinergic synaptic transmission. Instead, acetylcholine is enzymatically degraded in the synaptic cleft. (Gene Ontology, GO_0001504)
Link: http://amigo.geneontology.org/amigo/term/GO:0001504
